# Narcotic Dependence

Organism: Homo sapiens
Source: DisGeNET, curated associations
Class: Mental or Behavioral Dysfunction

Associated genes (6):
- C9 (complement C9): score 0.30; CTD; 1 papers
- CES1 (carboxylesterase 1): score 0.30; CTD; 1 papers
- PENK (proenkephalin): score 0.30; CTD; 1 papers
- TTC9 (tetratricopeptide repeat domain 9): score 0.30; CTD; 1 papers
- NAV3 (neuron navigator 3): score 0.30; CTD; 1 papers
- BMPER (BMP binding endothelial regulator): score 0.30; CTD; 1 papers

UMLS: C1527402
